Organism: Homo sapiens
Source: Harmonizome dataset HMDB Metabolites of Enzymes
Set type: metabolite
Association: protein-metabolite associations by manual literature curation
Measurement: association by literature curation

Genes (34):
- APOC3 (apolipoprotein C3)
- LPL (lipoprotein lipase)
- APOE (apolipoprotein E)
- CPT1A (carnitine palmitoyltransferase 1A)
- PNLIP (pancreatic lipase)
- PNLIPRP2 (pancreatic lipase related protein 2 (gene/pseudogene))
- LIPG (lipase G, endothelial type)
- APOA1 (apolipoprotein A1)
- CD36 (CD36 molecule (CD36 blood group))
- MGLL (monoglyceride lipase)
- LIPC (lipase C, hepatic type)
- CETP (cholesteryl ester transfer protein)
- APOB (apolipoprotein B)
- DGAT1 (diacylglycerol O-acyltransferase 1)
- MOGAT1 (monoacylglycerol O-acyltransferase 1)
- MOGAT2 (monoacylglycerol O-acyltransferase 2)
- APOA4 (apolipoprotein A4)
- LIPF (lipase F, gastric type)
- SLC27A1 (solute carrier family 27 member 1)
- CES1 (carboxylesterase 1)
- P4HB (prolyl 4-hydroxylase subunit beta)
- PLB1 (phospholipase B1)
- CEL (carboxyl ester lipase)
- PNPLA4 (patatin like domain 4, phospholipase and triacylglycerol lipase)
- PNLIPRP1 (pancreatic lipase related protein 1)
- MOGAT3 (monoacylglycerol O-acyltransferase 3)
- CPT2 (carnitine palmitoyltransferase 2)
- PNPLA3 (patatin like domain 3, 1-acylglycerol-3-phosphate O-acyltransferase)
- LIPA (lipase A, lysosomal acid type)
- LIPE (lipase E, hormone sensitive type)
- MTTP (microsomal triglyceride transfer protein)
- APOA5 (apolipoprotein A5)
- DGAT2 (diacylglycerol O-acyltransferase 2)
- CPT1B (carnitine palmitoyltransferase 1B)

Gene set: TG(15:0/22:6(4Z,7Z,10Z,13Z,16Z,19Z)/20:5(5Z,8Z,11Z,14Z,17Z))
Link: http://www.hmdb.ca/metabolites/HMDB43797
